# EP300 (EP300 lysine acetyltransferase) (part 10 of 15)

Organism: Homo sapiens
Source: GTRD 20.06
Method: at least one ChIP-seq meta-cluster of the factor in the promoter, -1000 to +100 bp from the transcription start site

Bound genes, continued:
ITIH2, ITIH3, ITIH4, ITIH5, ITK, ITLN1, ITLN2, ITM2A, ITM2B, ITM2BP1, ITM2C, ITPA, ITPK1, ITPKA, ITPKB, ITPKB-IT1, ITPKC, ITPR1, ITPR1-DT, ITPR2, ITPR3, ITPRID1, ITPRID2, ITPRIP, ITPRIPL1,
ITPRIPL2, ITSN1, ITSN2, IVD, IVL, IVNS1ABP, IWS1, IYD, IZUMO1, IZUMO1R, IZUMO2, IZUMO3, IZUMO4, JADE1, JADE2, JADE3, JAG1, JAG2, JAGN1, JAK1, JAK2, JAK3, JAKMIP1, JAKMIP1-DT, JAKMIP2,
JAKMIP2-AS1, JAKMIP3, JAM2, JAM3, JAML, JARID2, JARID2-AS1, JAZF1, JCAD, JCADP1, JCHAIN, JDP2, JHY, JKAMP, JMJD1C, JMJD1C-AS1, JMJD4, JMJD4P1, JMJD6, JMJD7, JMJD7-PLA2G4B, JMJD8, JMY, JOSD1, JOSD2,
JPH1, JPH2, JPH3, JPH4, JPT1, JPT2, JPX, JRK, JRKL, JSRP1, JTB, JTB-DT, JTBP1, JUN, JUNB, JUND, JUP, KAAG1, KALRN, KANK1, KANK1-AS1, KANK2, KANK3, KANK4, KANSL1,
KANSL1-AS1, KANSL1L, KANSL2, KANSL3, KANTR, KARS1, KARS1P2, KASH5, KAT14, KAT2A, KAT2B, KAT5, KAT6A, KAT6B, KAT7, KAT7P1, KAT8, KATNA1, KATNAL1, KATNAL2, KATNB1, KATNBL1, KATNBL1P5, KATNIP, KAZALD1,
KAZALD1-DT, KAZN, KAZN-AS1, KBTBD11, KBTBD11-AS1, KBTBD11-OT1, KBTBD12, KBTBD13, KBTBD2, KBTBD3, KBTBD4, KBTBD6, KBTBD6-DT, KBTBD7, KBTBD8, KC6, KC877392.1, KCMF1, KCNA1, KCNA10, KCNA2, KCNA3, KCNA4, KCNA5, KCNA6,
KCNA6-AS1, KCNA7, KCNAB1, KCNAB2, KCNAB3, KCNB1, KCNB2, KCNC1, KCNC2, KCNC3, KCNC4, KCNC4-DT, KCND1, KCND2, KCND3, KCND3-AS1, KCND3-IT1, KCNE1, KCNE3, KCNE4, KCNF1, KCNG1, KCNG2, KCNG3, KCNG4,
KCNH1, KCNH2, KCNH3, KCNH4, KCNH5, KCNH6, KCNH7, KCNH7-AS1, KCNH8, KCNIP1, KCNIP1-AS1, KCNIP1-OT1, KCNIP2, KCNIP2-AS1, KCNIP3, KCNIP4, KCNJ1, KCNJ10, KCNJ11, KCNJ12, KCNJ13, KCNJ15, KCNJ16, KCNJ2, KCNJ2-AS1,
KCNJ3, KCNJ4, KCNJ5, KCNJ5-AS1, KCNJ6, KCNJ8, KCNJ9, KCNK1, KCNK10, KCNK12, KCNK15, KCNK17, KCNK2, KCNK3, KCNK4, KCNK4-CATSPERZ, KCNK5, KCNK6, KCNK7, KCNK9, KCNMA1, KCNMA1-AS1, KCNMA1-AS2, KCNMB1, KCNMB2,
KCNMB3, KCNMB4, KCNN1, KCNN2, KCNN3, KCNN4, KCNQ1, KCNQ1-AS1, KCNQ1DN, KCNQ1OT1, KCNQ2, KCNQ3, KCNQ4, KCNQ5, KCNQ5-AS1, KCNQ5-IT1, KCNRG, KCNS1, KCNS2, KCNS3, KCNT1, KCNT2, KCNU1, KCNV1, KCP,
KCTD1, KCTD10, KCTD11, KCTD12, KCTD13, KCTD14, KCTD15, KCTD16, KCTD17, KCTD18, KCTD19, KCTD2, KCTD20, KCTD21, KCTD21-AS1, KCTD3, KCTD4, KCTD5, KCTD6, KCTD7, KCTD8, KCTD9, KDELR1, KDELR2, KDELR3,
KDF1, KDM1A, KDM1B, KDM2A, KDM2B, KDM3A, KDM3B, KDM4A, KDM4B, KDM4C, KDM4D, KDM5A, KDM5B, KDM5C, KDM5D, KDM6A, KDM6B, KDM7A, KDM7A-DT, KDM8, KDR, KDSR, KDSR-DT, KEAP1, KEL,
KF456478.1, KF459542.1, KGD4, KHDC1, KHDC1-AS1, KHDC4, KHDRBS1, KHDRBS2, KHDRBS3, KHK, KHNYN, KHSRP, KIAA0040, KIAA0087, KIAA0232, KIAA0319, KIAA0319L, KIAA0408, KIAA0513, KIAA0586, KIAA0753, KIAA0825, KIAA0930, KIAA1143, KIAA1191,
KIAA1191P1, KIAA1191P2, KIAA1210, KIAA1217, KIAA1328, KIAA1549, KIAA1586, KIAA1614, KIAA1614-AS1, KIAA1671, KIAA1671-AS1, KIAA1755, KIAA1958, KIAA2012, KIAA2013, KIAA2013P1, KICS2, KIDINS220, KIF11, KIF12, KIF13A, KIF13B, KIF14, KIF15, KIF16B,
KIF17, KIF18A, KIF18B, KIF19, KIF1A, KIF1B, KIF1C, KIF20A, KIF20B, KIF21A, KIF21B, KIF22, KIF23, KIF23-AS1, KIF25, KIF26A, KIF26B, KIF26B-AS1, KIF27, KIF2A, KIF2C, KIF3A, KIF3B, KIF3C, KIF4A,
KIF4B, KIF5A, KIF5B, KIF5C, KIF6, KIF7, KIF9, KIFAP3, KIFBP, KIFC1, KIFC2, KIFC3, KILH, KIN, KIR2DL4, KIR3DP1, KIR3DX1, KIRREL1, KIRREL2, KIRREL3, KIRREL3-AS3, KISS1, KISS1R, KIT, KITLG,
KIZ, KIZ-AS1, KL, KLB, KLC1, KLC2, KLC3, KLC4, KLF1, KLF10, KLF11, KLF13, KLF14, KLF15, KLF16, KLF17P2, KLF2, KLF2-DT, KLF2P2, KLF3, KLF4, KLF4P1, KLF5, KLF6, KLF7,
KLF8, KLF9, KLHDC1, KLHDC10, KLHDC2, KLHDC3, KLHDC4, KLHDC7A, KLHDC7B, KLHDC7B-DT, KLHDC8A, KLHDC8B, KLHDC9, KLHL10, KLHL11, KLHL12, KLHL13, KLHL14, KLHL15, KLHL17, KLHL18, KLHL2, KLHL20, KLHL21, KLHL22,
KLHL24, KLHL25, KLHL25P1, KLHL26, KLHL27, KLHL28, KLHL29, KLHL3, KLHL30, KLHL31, KLHL32, KLHL33, KLHL34, KLHL35, KLHL36, KLHL38, KLHL4, KLHL40, KLHL41, KLHL42, KLHL5, KLHL6, KLHL6-AS1, KLHL7, KLHL8,
KLHL9, KLK1, KLK10, KLK11, KLK12, KLK13, KLK14, KLK15, KLK2, KLK3, KLK4, KLK5, KLK6, KLK8, KLKB1, KLKP1, KLLN, KLRC1, KLRC2, KLRC3, KLRC4, KLRD1, KLRF1, KLRG1, KLRG2,
KLRK1, KLRK1-AS1, KMO, KMT2A, KMT2B, KMT2C, KMT2D, KMT2E, KMT5A, KMT5B, KMT5C, KNCN, KNDC1, KNG1, KNL1, KNOP1, KNSTRN, KNTC1, KPNA1, KPNA2, KPNA3, KPNA4, KPNA5, KPNA6, KPNA7,
KPNB1, KPNB1-DT, KPTN, KRABD1, KRABD1-AS1, KRABD2, KRABD3, KRABD4, KRABD5, KRAS, KRCC1, KREMEN1, KREMEN2, KRI1, KRIT1, KRR1, KRT1, KRT10, KRT10-AS1, KRT13, KRT14, KRT15, KRT16, KRT16P6, KRT17,
KRT17P3, KRT18, KRT18P12, KRT18P13, KRT18P18, KRT18P22, KRT18P23, KRT18P26, KRT18P27, KRT18P31, KRT18P32, KRT18P35, KRT18P39, KRT18P4, KRT18P41, KRT18P43, KRT18P45, KRT18P5, KRT18P50, KRT18P53, KRT18P55, KRT18P56, KRT18P57, KRT18P60, KRT18P61,
KRT18P63, KRT18P64, KRT18P65, KRT18P66, KRT18P7, KRT19, KRT19P1, KRT2, KRT20, KRT222, KRT223P, KRT23, KRT26, KRT27, KRT28, KRT33A, KRT33B, KRT34, KRT35, KRT36, KRT4, KRT42P, KRT5, KRT6B, KRT7,
KRT7-AS, KRT72, KRT73, KRT73-AS1, KRT75, KRT77, KRT78, KRT8, KRT80, KRT81, KRT86, KRT87P, KRT89P, KRT8P12, KRT8P19, KRT8P20, KRT8P21, KRT8P22, KRT8P32, KRT8P37, KRT8P38, KRT8P39, KRT8P46, KRT8P5, KRT8P7,
KRT8P9, KRTAP1-4, KRTAP1-5, KRTAP10-1, KRTAP10-10, KRTAP10-12, KRTAP10-6, KRTAP10-7, KRTAP12-3, KRTAP13-3, KRTAP13-4, KRTAP17-1, KRTAP19-1, KRTAP19-3, KRTAP19-4, KRTAP19-5, KRTAP19-7, KRTAP2-1, KRTAP2-3, KRTAP2-4, KRTAP2-5P, KRTAP20-3, KRTAP20-4, KRTAP21-3, KRTAP21-4P,
KRTAP24-1, KRTAP26-1, KRTAP27-1, KRTAP3-1, KRTAP3-2, KRTAP3-4P, KRTAP4-1, KRTAP4-11, KRTAP4-4, KRTAP4-5, KRTAP4-6, KRTAP4-7, KRTAP4-8, KRTAP4-9, KRTAP5-14P, KRTAP5-5, KRTAP5-7, KRTAP5-AS1, KRTAP6-1, KRTAP8-1, KRTAP9-1, KRTAP9-10P, KRTAP9-3, KRTAP9-6, KRTAP9-8,
KRTAP9-9, KRTCAP2, KRTCAP3, KRTDAP, KSR1, KSR2, KTI12, KTN1, KTN1-AS1, KU-MEL-3, KXD1, KY, KYAT1, KYAT3, KYNU, L1CAM, L1CAM-AS1, L1TD1, L2HGDH, L34079.3, L3HYPDH, L3MBTL1, L3MBTL2, L3MBTL3, L3MBTL4,
L3MBTL4-AS1, LACC1, LACTB, LACTB2, LACTB2-AS1, LACTBL1, LAD1, LAG3, LAGE3, LAIR1, LAIR2, LAMA1, LAMA2, LAMA3, LAMA4, LAMA5, LAMA5-AS1, LAMB1, LAMB2, LAMB3, LAMB4, LAMC1, LAMC2, LAMC3, LAMP1,
LAMP2, LAMP3, LAMP5, LAMP5-AS1, LAMTOR1, LAMTOR2, LAMTOR3, LAMTOR4, LAMTOR5, LAMTOR5-AS1, LANCL1, LANCL2, LANCL3, LAP3, LAP3P1, LAP3P2, LAPTM4A, LAPTM4B, LAPTM5, LARGE-AS1, LARGE1, LARGE1-AS1, LARGE2, LARP1, LARP1B,
LARP1BP2, LARP1BP3, LARP4, LARP4B, LARP4B-DT, LARP6, LARP7, LARP7P4, LARS1, LARS2, LAS1L, LASP1, LAT, LAT2, LATS1, LATS2, LAX1, LAYN, LBH, LBHD1, LBHD2, LBP, LBR, LBX1, LBX1-AS1,
LBX2, LBX2-AS1, LCA5, LCA5L, LCAT, LCDR, LCE1A, LCE1B, LCE1C, LCE1D, LCE3A, LCE3D, LCE4A, LCE5A, LCEP1, LCEP2, LCEP4, LCIIAR, LCK, LCLAT1, LCMT1, LCMT1-AS1, LCMT1-AS2, LCMT2, LCN10,
LCN12, LCN15, LCN2, LCN6, LCN8, LCN9, LCNL1, LCOR, LCORL, LCP1, LCP2, LCT-AS1, LCTL, LDAF1, LDAH, LDB1, LDB2, LDB3, LDC1P, LDHA, LDHAL6A, LDHAL6B, LDHB, LDHBP1, LDHC,
LDHD, LDLR, LDLRAD2, LDLRAD3, LDLRAD4, LDLRAD4-AS1, LDLRAD4-AS3, LDLRAP1, LDOC1, LEAP2, LEF1, LEF1-AS1, LEFTY1, LEFTY2, LEFTY3P, LEKR1, LELP1, LEMD1, LEMD1-AS1, LEMD1-DT, LEMD2, LEMD3, LENEP, LENG1, LENG8,
LENG8-AS1, LENG9, LEO1, LEPR, LEPROT, LEPROTL1, LERFS, LETM1, LETM2, LETMD1, LETR1, LFNG, LGALS1, LGALS12, LGALS14, LGALS2, LGALS3, LGALS3BP, LGALS4, LGALS7, LGALS7B, LGALS8, LGALS8-AS1, LGALS9, LGALS9C,
LGALSL, LGI1, LGI2, LGI3, LGI4, LGMN, LGR4, LGR4-AS1, LGR5, LGR6, LGSN, LHB, LHCGR, LHFPL1, LHFPL2, LHFPL3, LHFPL3-AS1, LHFPL4, LHFPL5, LHFPL6, LHPP, LHX1, LHX1-DT, LHX2, LHX2-AS1,
LHX3, LHX4, LHX5, LHX6, LHX8, LHX9, LIAS, LIAT1, LIF, LIF-AS1, LIF-AS2, LIFR, LIFR-AS1, LIG1, LIG3, LIG4, LILRA1, LILRA2, LILRA4, LILRA5, LILRB1, LILRB2, LILRB4, LILRB5, LILRP2,
LIM2, LIMA1, LIMCH1, LIMD1, LIMD2, LIME1, LIMK1, LIMK2, LIMS1, LIMS1-AS1, LIMS2, LIN28A, LIN28B, LIN28B-AS1, LIN37, LIN52, LIN54, LIN7A, LIN7B, LIN7C, LIN9, LINC-PINT, LINC-ROR, LINC00028, LINC00051,
LINC00052, LINC00102, LINC00112, LINC00113, LINC00114, LINC00158, LINC00160, LINC00161, LINC00163, LINC00165, LINC00173, LINC00174, LINC00184, LINC00189, LINC00200, LINC00208, LINC00210, LINC00216, LINC00222, LINC00229, LINC00237, LINC00240, LINC00242, LINC00243, LINC00254,
LINC00261, LINC00269, LINC00272, LINC00273, LINC00278, LINC00283, LINC00290, LINC00293, LINC00297, LINC00301, LINC00303, LINC00304, LINC00305, LINC00309, LINC00310, LINC00311, LINC00316, LINC00323, LINC00324, LINC00326, LINC00327, LINC00330, LINC00336, LINC00339, LINC00343,
LINC00347, LINC00348, LINC00351, LINC00354, LINC00355, LINC00365, LINC00383, LINC00385, LINC00393, LINC00397, LINC00410, LINC00426, LINC00427, LINC00445, LINC00448, LINC00452, LINC00454, LINC00457, LINC00458, LINC00460, LINC00462, LINC00463, LINC00466, LINC00467, LINC00469,
LINC00471, LINC00472, LINC00473, LINC00474, LINC00479, LINC00484, LINC00485, LINC00486, LINC00487, LINC00488, LINC00491, LINC00494, LINC00501, LINC00504, LINC00506, LINC00513, LINC00515, LINC00517, LINC00520, LINC00523, LINC00528, LINC00533, LINC00536, LINC00539, LINC00540,
LINC00543, LINC00547, LINC00552, LINC00554, LINC00560, LINC00561, LINC00562, LINC00570, LINC00571, LINC00574, LINC00578, LINC00581, LINC00587, LINC00589, LINC00592, LINC00601, LINC00602, LINC00604, LINC00605, LINC00607, LINC00609, LINC00612, LINC00616, LINC00619, LINC00620,
LINC00624, LINC00629, LINC00632, LINC00635, LINC00636, LINC00639, LINC00640, LINC00642, LINC00645, LINC00648, LINC00652, LINC00656, LINC00659, LINC00661, LINC00662, LINC00664, LINC00665, LINC00667, LINC00668, LINC00670, LINC00671, LINC00676, LINC00678, LINC00680, LINC00681,
LINC00682, LINC00685, LINC00687, LINC00689, LINC00690, LINC00703, LINC00706, LINC00707, LINC00708, LINC00710, LINC00836, LINC00837, LINC00838, LINC00839, LINC00841, LINC00845, LINC00847, LINC00851, LINC00852, LINC00853, LINC00856, LINC00857, LINC00861, LINC00862, LINC00863,
LINC00867, LINC00868, LINC00869, LINC00870, LINC00871, LINC00877, LINC00879, LINC00881, LINC00885, LINC00886, LINC00896, LINC00898, LINC00901, LINC00904, LINC00906, LINC00908, LINC00910, LINC00917, LINC00921, LINC00922, LINC00924, LINC00926, LINC00927, LINC00928, LINC00929,
LINC00933, LINC00937, LINC00939, LINC00940, LINC00941, LINC00943, LINC00945, LINC00951, LINC00954, LINC00957, LINC00958, LINC00960, LINC00964, LINC00967, LINC00968, LINC00970, LINC00971, LINC00972, LINC00973, LINC00974, LINC00989, LINC00993, LINC00996, LINC01003, LINC01010,
LINC01011, LINC01012, LINC01013, LINC01015, LINC01016, LINC01018, LINC01020, LINC01028, LINC01029, LINC01038, LINC01044, LINC01048, LINC01053, LINC01056, LINC01069, LINC01072, LINC01074, LINC01082, LINC01089, LINC01090, LINC01091, LINC01093, LINC01097, LINC01098, LINC01100,
LINC01101, LINC01102, LINC01104, LINC01108, LINC01111, LINC01115, LINC01116, LINC01117, LINC01121, LINC01124, LINC01126, LINC01128, LINC01132, LINC01133, LINC01134, LINC01139, LINC01140, LINC01143, LINC01144, LINC01145, LINC01148, LINC01149, LINC01152, LINC01159, LINC01162,
LINC01163, LINC01164, LINC01168, LINC01169, LINC01176, LINC01177, LINC01179, LINC01180, LINC01191, LINC01192, LINC01194, LINC01198, LINC01201, LINC01203, LINC01204, LINC01205, LINC01206, LINC01210, LINC01215, LINC01216, LINC01224, LINC01227, LINC01228, LINC01229, LINC01231,
LINC01233, LINC01234, LINC01235, LINC01239, LINC01243, LINC01247, LINC01249, LINC01250, LINC01251, LINC01252, LINC01255, LINC01257, LINC01258, LINC01259, LINC01260, LINC01264, LINC01266, LINC01270, LINC01271, LINC01273, LINC01275, LINC01276, LINC01278, LINC01280, LINC01282,
LINC01285, LINC01287, LINC01289, LINC01291, LINC01293, LINC01298, LINC01300, LINC01303, LINC01304, LINC01305, LINC01307, LINC01315, LINC01317, LINC01322, LINC01332, LINC01336, LINC01337, LINC01339, LINC01342, LINC01347, LINC01348, LINC01350, LINC01352, LINC01353, LINC01354,
LINC01356, LINC01359, LINC01362, LINC01363, LINC01366, LINC01376, LINC01381, LINC01391, LINC01392, LINC01393, LINC01396, LINC01397, LINC01398, LINC01399, LINC01402, LINC01409, LINC01410, LINC01411, LINC01413, LINC01414, LINC01416, LINC01426, LINC01427, LINC01429, LINC01431,
LINC01432, LINC01433, LINC01435, LINC01436, LINC01441, LINC01443, LINC01444, LINC01445, LINC01447, LINC01449, LINC01451, LINC01455, LINC01460, LINC01465, LINC01470, LINC01471, LINC01477, LINC01479, LINC01480, LINC01482, LINC01483, LINC01484, LINC01485, LINC01486, LINC01487,
LINC01492, LINC01494, LINC01495, LINC01497, LINC01499, LINC01501, LINC01502, LINC01503, LINC01504, LINC01506, LINC01507, LINC01508, LINC01511, LINC01513, LINC01518, LINC01519, LINC01523, LINC01524, LINC01526, LINC01531, LINC01535, LINC01537, LINC01547, LINC01549, LINC01550,
LINC01551, LINC01553, LINC01555, LINC01558, LINC01559, LINC01562, LINC01563, LINC01564, LINC01565, LINC01567, LINC01569, LINC01572, LINC01574, LINC01583, LINC01584, LINC01585, LINC01586, LINC01587, LINC01589, LINC01592, LINC01600, LINC01603, LINC01605, LINC01606, LINC01607,
LINC01608, LINC01609, LINC01611, LINC01619, LINC01623, LINC01625, LINC01628, LINC01629, LINC01630, LINC01634, LINC01635, LINC01637, LINC01638, LINC01641, LINC01643, LINC01654, LINC01656, LINC01657, LINC01664, LINC01671, LINC01673, LINC01676, LINC01679, LINC01682, LINC01686,
LINC01687, LINC01690, LINC01692, LINC01695, LINC01696, LINC01697, LINC01703, LINC01704, LINC01707, LINC01708, LINC01711, LINC01716, LINC01720, LINC01721, LINC01726, LINC01728, LINC01730, LINC01732, LINC01736, LINC01738, LINC01739, LINC01741, LINC01742, LINC01743, LINC01745,
LINC01746, LINC01748, LINC01750, LINC01753, LINC01756, LINC01761, LINC01762, LINC01766, LINC01767, LINC01770, LINC01775, LINC01776, LINC01777, LINC01778, LINC01779, LINC01780, LINC01781, LINC01787, LINC01797, LINC01800, LINC01802, LINC01805, LINC01806, LINC01807, LINC01809,
LINC01812, LINC01815, LINC01816, LINC01817, LINC01819, LINC01820, LINC01821, LINC01823, LINC01825, LINC01826, LINC01827, LINC01829, LINC01833, LINC01837, LINC01843, LINC01844, LINC01847, LINC01849, LINC01852, LINC01853, LINC01858, LINC01864, LINC01867, LINC01870, LINC01871,
LINC01875, LINC01876, LINC01877, LINC01884, LINC01885, LINC01886, LINC01888, LINC01890, LINC01891, LINC01892, LINC01893, LINC01895, LINC01902, LINC01905, LINC01907, LINC01909, LINC01910, LINC01913, LINC01914, LINC01915, LINC01916, LINC01917, LINC01919, LINC01922, LINC01923,
LINC01924, LINC01925, LINC01926, LINC01929, LINC01931, LINC01932, LINC01933, LINC01943, LINC01944, LINC01945, LINC01950, LINC01953, LINC01954, LINC01956, LINC01960, LINC01962, LINC01964, LINC01968, LINC01970, LINC01972, LINC01973, LINC01978, LINC01979, LINC01980, LINC01981,
LINC01987, LINC01988, LINC01990, LINC01992, LINC01993, LINC02002, LINC02003, LINC02008, LINC02009, LINC02011, LINC02013, LINC02014, LINC02015, LINC02018, LINC02023, LINC02024, LINC02026, LINC02028, LINC02029, LINC02032, LINC02039, LINC02042, LINC02044, LINC02048, LINC02052,
LINC02054, LINC02055, LINC02057, LINC02059, LINC02067, LINC02068, LINC02069, LINC02070, LINC02074, LINC02076, LINC02078, LINC02080, LINC02090, LINC02093, LINC02096, LINC02097, LINC02098, LINC02099, LINC02101, LINC02102, LINC02104, LINC02105, LINC02106, LINC02108, LINC02112,
LINC02114, LINC02118, LINC02122, LINC02125, LINC02126, LINC02128, LINC02130, LINC02133, LINC02135, LINC02139, LINC02140, LINC02153, LINC02154, LINC02159, LINC02160, LINC02165, LINC02166, LINC02168, LINC02172, LINC02174, LINC02175, LINC02179, LINC02189, LINC02192, LINC02193,
LINC02194, LINC02199, LINC02201, LINC02202, LINC02205, LINC02209, LINC02210, LINC02212, LINC02213, LINC02217, LINC02218, LINC02219, LINC02223, LINC02225, LINC02226, LINC02227, LINC02231, LINC02235, LINC02236, LINC02240, LINC02241, LINC02242, LINC02243, LINC02248, LINC02250,
LINC02251, LINC02257, LINC02259, LINC02261, LINC02263, LINC02264, LINC02265, LINC02268, LINC02270, LINC02271, LINC02272, LINC02273, LINC02274, LINC02275, LINC02276, LINC02280, LINC02281, LINC02282, LINC02284, LINC02285, LINC02287, LINC02288, LINC02289, LINC02291, LINC02292,
LINC02293, LINC02303, LINC02304, LINC02309, LINC02310, LINC02317, LINC02318, LINC02321, LINC02323, LINC02324, LINC02325, LINC02328, LINC02331, LINC02338, LINC02339, LINC02343, LINC02345, LINC02346, LINC02347, LINC02348, LINC02352, LINC02356, LINC02357, LINC02361, LINC02363,
LINC02366, LINC02367, LINC02369, LINC02371, LINC02372, LINC02375, LINC02377, LINC02380, LINC02381, LINC02387, LINC02388, LINC02389, LINC02391, LINC02392, LINC02393, LINC02395, LINC02396, LINC02400, LINC02402, LINC02403, LINC02404, LINC02408, LINC02410, LINC02412, LINC02418,
LINC02420, LINC02421, LINC02423, LINC02424, LINC02429, LINC02432, LINC02434, LINC02436, LINC02440, LINC02443, LINC02449, LINC02453, LINC02454, LINC02458, LINC02461, LINC02464, LINC02470, LINC02473, LINC02475, LINC02480, LINC02481, LINC02482, LINC02487, LINC02491, LINC02492,
LINC02498, LINC02499, LINC02504, LINC02506, LINC02507, LINC02509, LINC02511, LINC02517, LINC02518, LINC02522, LINC02523, LINC02524, LINC02525, LINC02530, LINC02532, LINC02535, LINC02537, LINC02538, LINC02539, LINC02540, LINC02541, LINC02542, LINC02547, LINC02550, LINC02552,
LINC02554, LINC02559, LINC02563, LINC02569, LINC02572, LINC02576, LINC02577, LINC02579, LINC02582, LINC02583, LINC02587, LINC02590, LINC02593, LINC02594, LINC02607, LINC02608, LINC02609, LINC02610, LINC02611, LINC02613, LINC02614, LINC02615, LINC02617, LINC02620, LINC02622,
LINC02623, LINC02624, LINC02633, LINC02639, LINC02641, LINC02642, LINC02643, LINC02644, LINC02652, LINC02654, LINC02658, LINC02659, LINC02661, LINC02662, LINC02669, LINC02670, LINC02671, LINC02674, LINC02681, LINC02683, LINC02684, LINC02685, LINC02688, LINC02691, LINC02709,
LINC02716, LINC02722, LINC02723, LINC02724, LINC02725, LINC02727, LINC02728, LINC02729, LINC02730, LINC02731, LINC02733, LINC02734, LINC02735, LINC02739, LINC02742, LINC02743, LINC02747, LINC02749, LINC02751, LINC02755, LINC02756, LINC02757, LINC02759, LINC02761, LINC02762,
LINC02763, LINC02764, LINC02766, LINC02772, LINC02774, LINC02777, LINC02784, LINC02790, LINC02791, LINC02798, LINC02800, LINC02803, LINC02815, LINC02817, LINC02823, LINC02831, LINC02833, LINC02837, LINC02839, LINC02843, LINC02845, LINC02846, LINC02848, LINC02851, LINC02853,
LINC02862, LINC02863, LINC02864, LINC02868, LINC02869, LINC02870, LINC02872, LINC02873, LINC02875, LINC02877, LINC02880, LINC02882, LINC02884, LINC02889, LINC02891, LINC02897, LINC02898, LINC02899, LINC02901, LINC02902, LINC02908, LINC02909, LINC02912, LINC02915, LINC02920,
LINC02925, LINC02930, LINC02931, LINC02932, LINC02941, LINC02944, LINC02945, LINC02947, LINC02950, LINC02951, LINC02955, LINC02957, LINC02958, LINC02961, LINC02963, LINC02965, LINC02971, LINC02980, LINC02981, LINC02982, LINC02983, LINC02984, LINC02985, LINC02987, LINC02990,
LINC02997, LINC03002, LINC03007, LINC03008, LINC03009, LINC03011, LINC03012, LINC03013, LINC03014, LINC03015, LINC03016, LINC03017, LINC03019, LINC03021, LINC03023, LINC03025, LINC03033, LINC03034, LINC03040, LINC03041, LINC03042, LINC03048, LINC03050, LINC03051, LINC03052,
LINC03053, LINC03057, LINC03062, LINC03064, LINC03065, LINC03066, LINC03070, LINC03078, LINC03084, LINC03093, LINC03098, LINC03099, LINC03100, LINC03102, LINC03103, LINC03107, LINC03109, LINC03121, LINC03122, LINC03123, LINC03125, LINC03126, LINC03129, LINC03133, LINC03135,
LINC03140, LINC03143, LINC03146, LINC03152, LINC03189, LINC03224, LINC03227, LINC03234, LINC03235, LINC03236, LINGO1, LINGO1-AS1, LINGO1-AS2, LINGO1-AS3, LINGO2, LINGO3, LINS1, LIPA, LIPC, LIPC-AS1, LIPE, LIPF, LIPG, LIPH, LIPI,
LIPN, LIPT1, LIPT2, LIPT2-AS1, LITAF, LITAFD, LITATS1, LIX1, LIX1L, LIX1L-AS1, LKAAEAR1, LL0XNC01-250H12.3, LL22NC01-81G9.3, LLGL1, LLGL2, LLPH, LLPH-DT, LMAN1, LMAN1L, LMAN2, LMAN2L, LMBR1, LMBR1L, LMBRD1, LMBRD2,
LMCD1, LMF1, LMF1-AS1, LMF2, LMLN, LMNA, LMNB1, LMNB1-DT, LMNB2, LMNTD1, LMNTD2, LMNTD2-AS1, LMO1, LMO2, LMO3, LMO4, LMO7, LMO7-AS1, LMOD1, LMOD2, LMOD3, LMTK1, LMTK2, LMTK3, LMX1A,
LMX1B, LMX1B-DT, LNC-LBCS, LNC-RHL1, LNCARSR, LNCATV, LNCBRM, LNCMB1, LNCMB2, LNCOC1, LNCOG, LNCPRESS1, LNCSRLR, LNCTAM34A, LNP1, LNPEP, LNPK, LNX1, LNX1-AS1, LNX1-AS2, LNX2, LOC100128052, LOC100128059, LOC100128079, LOC100128093,
LOC100128362, LOC100128548, LOC100128655, LOC100128674, LOC100128770, LOC100128833, LOC100128906, LOC100128993, LOC100129078, LOC100129135, LOC100129344, LOC100129367, LOC100129422, LOC100129434, LOC100129456, LOC100129554, LOC100129589, LOC100129607, LOC100129844, LOC100129847, LOC100129923, LOC100130121, LOC100130137, LOC100130268, LOC100130331,
LOC100130357, LOC100130548, LOC100130612, LOC100130620, LOC100130714, LOC100130731, LOC100130748, LOC100130801, LOC100130861, LOC100130881, LOC100131041, LOC100131348, LOC100131425, LOC100131465, LOC100131496, LOC100131736, LOC100131785, LOC100132078, LOC100132280, LOC100132524, LOC100132659, LOC100132834, LOC100132857, LOC100271832, LOC100287014,
LOC100287148, LOC100287243, LOC100287290, LOC100287498, LOC100287808, LOC100288001, LOC100288097, LOC100288123, LOC100288172, LOC100288416, LOC100288484, LOC100288590, LOC100288637, LOC100289091, LOC100289230, LOC100289416, LOC100289479, LOC100310782, LOC100418768, LOC100418888, LOC100419046, LOC100419073, LOC100419092, LOC100419293, LOC100419318,
LOC100419506, LOC100419515, LOC100419562, LOC100419572, LOC100419641, LOC100419654, LOC100419668, LOC100419679, LOC100419684, LOC100419700, LOC100419716, LOC100419761, LOC100419775, LOC100419806, LOC100419847, LOC100419859, LOC100419912, LOC100419928, LOC100420053, LOC100420057, LOC100420066, LOC100420083, LOC100420096, LOC100420114, LOC100420122,
LOC100420186, LOC100420214, LOC100420226, LOC100420247, LOC100420254, LOC100420321, LOC100420347, LOC100420385, LOC100420386, LOC100420423, LOC100420514, LOC100420540, LOC100420576, LOC100420647, LOC100420658, LOC100420707, LOC100420742, LOC100420790, LOC100420879, LOC100420899, LOC100420966, LOC100421028, LOC100421116, LOC100421142, LOC100421173,
LOC100421202, LOC100421257, LOC100421259, LOC100421273, LOC100421330, LOC100421347, LOC100421400, LOC100421465, LOC100421468, LOC100421513, LOC100421558, LOC100421622, LOC100421646, LOC100421673, LOC100421674, LOC100421775, LOC100421842, LOC100421868, LOC100421985, LOC100422020, LOC100422188, LOC100422189, LOC100422190, LOC100422225, LOC100422334,
LOC100422382, LOC100422398, LOC100422399, LOC100422418, LOC100422497, LOC100422519, LOC100422526, LOC100422528, LOC100422587, LOC100422627, LOC100422633, LOC100422639, LOC100422641, LOC100505774, LOC100505782, LOC100505942, LOC100505985, LOC100506235, LOC100506405, LOC100506444, LOC100506474, LOC100506551, LOC100506869, LOC100506911, LOC100506929,
LOC100507053, LOC100507250, LOC100507336, LOC100507384, LOC100507562, LOC100533628, LOC100533631, LOC100533634, LOC100533643, LOC100533667, LOC100533706, LOC100533708, LOC100533787, LOC100533997, LOC100631243, LOC100652758, LOC100652967, LOC100859919, LOC100887072, LOC100887080, LOC100967223, LOC100996384, LOC100996437, LOC100996660, LOC101926907,
LOC101926908, LOC101926948, LOC101926956, LOC101926964, LOC101927018, LOC101927040, LOC101927143, LOC101927237, LOC101927253, LOC101927259, LOC101927269, LOC101927344, LOC101927358, LOC101927375, LOC101927377, LOC101927410, LOC101927413, LOC101927414, LOC101927434, LOC101927468, LOC101927495, LOC101927551, LOC101927557, LOC101927572, LOC101927575,
LOC101927588, LOC101927608, LOC101927609, LOC101927661, LOC101927687, LOC101927702, LOC101927708, LOC101927727, LOC101927769, LOC101927793, LOC101927798, LOC101927822, LOC101927825, LOC101927839, LOC101927845, LOC101927847, LOC101927879, LOC101927896, LOC101927914, LOC101927993, LOC101928008, LOC101928009, LOC101928053, LOC101928093, LOC101928107,
LOC101928188, LOC101928196, LOC101928253, LOC101928254, LOC101928295, LOC101928389, LOC101928392, LOC101928401, LOC101928417, LOC101928446, LOC101928450, LOC101928475, LOC101928499, LOC101928516, LOC101928525, LOC101928565, LOC101928596, LOC101928618, LOC101928628, LOC101928708, LOC101928782, LOC101928796, LOC101928797, LOC101928819, LOC101928850,
LOC101928855, LOC101928881, LOC101928893, LOC101928894, LOC101928924, LOC101928937, LOC101928965, LOC101928994, LOC101929021, LOC101929073, LOC101929104, LOC101929106, LOC101929130, LOC101929268, LOC101929269, LOC101929270, LOC101929297, LOC101929305, LOC101929372, LOC101929408, LOC101929413, LOC101929457, LOC101929460, LOC101929470, LOC101929473,
LOC101929488, LOC101929494, LOC101929532, LOC101929536, LOC101929538, LOC101929566, LOC101929577, LOC101929609, LOC101929657, LOC101929698, LOC101929718, LOC101930276, LOC102467226, LOC102546299, LOC102606466, LOC102723305, LOC102723324, LOC102723341, LOC102723364, LOC102723413, LOC102723536, LOC102723544, LOC102723566, LOC102723670, LOC102723690,
LOC102723701, LOC102723834, LOC102723838, LOC102723878, LOC102723944, LOC102723971, LOC102724019, LOC102724023, LOC102724087, LOC102724135, LOC102724159, LOC102724178, LOC102724220, LOC102724323, LOC102724446, LOC102724452, LOC102724479, LOC102724511, LOC102724551, LOC102724594, LOC102724624, LOC102724637, LOC102724684, LOC102724700, LOC102724710,
LOC102724719, LOC102724768, LOC102724849, LOC102724877, LOC104613533, LOC105274304, LOC105369147, LOC105369165, LOC105369167, LOC105369187, LOC105369306, LOC105369329, LOC105369515, LOC105369558, LOC105369595, LOC105369728, LOC105369736, LOC105369885, LOC105369908, LOC105369911, LOC105370024, LOC105370047, LOC105370061, LOC105370103, LOC105370185,
LOC105370349, LOC105370455, LOC105370460, LOC105370473, LOC105370489, LOC105370532, LOC105370645, LOC105370670, LOC105370769, LOC105370777, LOC105370791, LOC105370792, LOC105370802, LOC105370921, LOC105370941, LOC105370947, LOC105370969, LOC105371022, LOC105371046, LOC105371062, LOC105371079, LOC105371083, LOC105371090, LOC105371129, LOC105371240,
LOC105371279, LOC105371296, LOC105371335, LOC105371430, LOC105371508, LOC105371559, LOC105371574, LOC105371597, LOC105371712, LOC105371734, LOC105371735, LOC105371757, LOC105371773, LOC105371789, LOC105371824, LOC105371856, LOC105371899, LOC105371956, LOC105371993, LOC105372035, LOC105372040, LOC105372066, LOC105372126, LOC105372143, LOC105372146,
LOC105372165, LOC105372187, LOC105372253, LOC105372266, LOC105372295, LOC105372316, LOC105372321, LOC105372424, LOC105372430, LOC105372435, LOC105372441, LOC105372480, LOC105372558, LOC105372703, LOC105372705, LOC105372710, LOC105372725, LOC105372738, LOC105372753, LOC105372969, LOC105372988, LOC105372990, LOC105373223, LOC105373346, LOC105373352
